3'-tyrosyl-DNA phosphodiesterase activity
Aspergillus nidulans FGSC A4, Gene Ontology annotations

Catalysis of the hydrolysis of 3'-phosphotyrosyl groups formed as covalent intermediates (in DNA backbone breakage) between DNA topoisomerase I and DNA.

Identifier: GO:0017005
Parent terms: is a tyrosyl-DNA phosphodiesterase activity
Aspect: molecular function
Evidence codes: IBA biological aspect of ancestor

Genes annotated directly (2):
- ANIA_06583 (uncharacterized protein): enables, IBA
- ANIA_05903 (tyrosyl-DNA phosphodiesterase 1): enables, IBA
